microRNA: hsa-miR-182-5p (part 3 of 3)
Species: Homo sapiens
Database: DIANA-TarBase v9

Targets supported by PAR-CLIP, continued:
NKIRAS1, NKTR, NKX1-2, NKX3-1, NLE1, NLN, NLRP11, NLRP2, NLRX1, NME4, NME6, NMU, NOA1, NOB1, NOC2L, NOCT, NOL6, NOL8, NOL9, NOLC1, NOM1, NOMO3, NONO, NOP10, NOP14,
NOP56, NOP58, NOP9, NOPCHAP1, NOTCH1, NOTCH2, NOVA2, NPC1, NPC1L1, NPEPPS, NPFFR2, NPIPA1, NPM1, NPNT, NPRL3, NPTN, NPTX2, NQO1, NR1D1, NR2F1, NR3C2, NR4A1, NR4A2, NR4A3, NR6A1,
NRARP, NRDC, NRDE2, NREP, NRF1, NRG3, NRIP1, NRM, NRP1, NRP2, NRSN2, NSD3, NSDHL, NSG2, NSL1, NSMAF, NSMCE1, NSUN3, NT5C3B, NT5DC1, NT5DC2, NTN1, NTPCR, NTSR1, NUAK2,
NUBP1, NUCB1, NUCKS1, NUCLEOLIN, NUDCD1, NUDCD3, NUDT13, NUDT15, NUDT19, NUDT3, NUMA1, NUMBL, NUP153, NUP155, NUP42, NUP54, NUP58, NUP62, NUP88, NUPR1, NUS1, NUSAP1, NUTF2, NVL, NXF1,
NXT1, NYAP1, OAF, OAS1, OAS2, OAS3, OAZ1, OAZ2, OBI1, OCLN, OCRL, OFD1, OGA, OGDH, OGFOD3, OGG1, ONECUT2, ONECUT3, OPA3, OPRM1, OR2F1, OR2G2, ORC2, ORC6, ORMDL1,
ORMDL2, ORMDL3, OSBP2, OSBPL11, OSBPL7, OSER1, OSGIN2, OSMR, OTUB2, OTUD3, OTUD7B, OTULIN, OTULINL, OVOL1, OXA1L, OXR1, P2RY10, P2RY2, P2RY6, P3H3, P4HA1, P4HA2, P4HB, PABPC1L, PABPC3,
PABPC4, PABPC4L, PABPN1, PACC1, PACRGL, PACSIN2, PAFAH1B2, PAFAH2, PAG1, PAICS, PAIP2B, PAK1, PAK4, PALD1, PALS1, PAM, PAN3, PANK1, PANK2, PANK4, PAPOLA, PAPOLG, PAPPA2, PAQR3, PAQR4,
PAQR5, PAQR7, PARD3, PARD6B, PARG, PARK7, PARM1, PARP1, PARP12, PARP14, PARP2, PARP4, PARP6, PARP8, PARPBP, PASK, PATJ, PATZ1, PAWR, PAX5, PAX9, PAXX, PBK, PBLD, PBXIP1,
PCBD1, PCDH1, PCDH10, PCDH17, PCDH18, PCDHA9, PCDHB2, PCDHB6, PCDHGA10, PCDHGA12, PCED1A, PCGF2, PCIF1, PCK2, PCM1, PCNA, PCNP, PCNX2, PCNX3, PCNX4, PCOLCE, PCSK1N, PCSK2, PCSK7, PCSK9,
PCYT1A, PDCD10, PDCD11, PDCD1LG2, PDCD4, PDE12, PDE1C, PDE4A, PDE4D, PDE4DIP, PDE5A, PDE8A, PDGFD, PDHB, PDIA3, PDIA4, PDK1, PDK4, PDLIM1, PDLIM5, PDLIM7, PDP1, PDP2, PDPN, PDPR,
PDSS1, PDZD8, PEA15, PEAK1, PEBP1, PEF1, PELI1, PELO, PELP1, PER1, PER2, PERP, PES1, PEX1, PEX12, PEX13, PEX19, PEX2, PEX26, PEX7, PFDN5, PFKFB2, PFKFB3, PFKL, PFKP,
PFN2, PGAM1, PGAM5, PGAP2, PGBD5, PGCKA1, PGD, PGF, PGGT1B, PGK1, PGM1, PGPEP1, PGRMC1, PGRMC2, PHB2, PHC2, PHC3, PHF11, PHF12, PHF19, PHF20, PHF20L1, PHF23, PHLDA1, PHLDA2,
PHLDA3, PHLDB2, PHLPP1, PHRF1, PHTF1, PHTF2, PHYHIP, PI4K2A, PI4KA, PI4KB, PIAS4, PIBF1, PIEZO1, PIGK, PIGM, PIGS, PIGT, PIGU, PIK3AP1, PIK3C2B, PIK3CA, PIK3CB, PIK3CD, PIK3R1, PIK3R2,
PIK3R3, PIK3R4, PIK3R5, PIM1, PIM2, PIM3, PINK1, PINX1, PIP4K2A, PIP4K2B, PIP4K2C, PIP4P1, PIP4P2, PIP5K1B, PIPOX, PITPNA, PITPNB, PITPNM1, PITPNM3, PIWIL4, PJA1, PJA2, PKD1, PKD2, PKDREJ,
PKM, PKMYT1, PKN2, PKNOX1, PKP2, PKP3, PKP4, PLA2G12A, PLA2G15, PLAA, PLAG1, PLAU, PLBD2, PLCB3, PLCD3, PLCXD1, PLCXD2, PLD3, PLD6, PLEC, PLEKHA3, PLEKHA5, PLEKHA7, PLEKHF2, PLEKHG2,
PLEKHG3, PLEKHG5, PLEKHH1, PLEKHH3, PLEKHO2, PLEKHS1, PLIN3, PLK1, PLK2, PLOD1, PLOD3, PLPBP, PLPP3, PLPP5, PLRG1, PLSCR1, PLSCR3, PLTP, PLVAP, PLXDC2, PLXNA2, PLXNA3, PLXNB1, PLXNB2, PLXND1,
PM20D2, PMAIP1, PMEPA1, PMF1, PMM2, PMP22, PMS1, PMS2, PNISR, PNMA1, PNMA5, PNN, PNP, PNPLA6, PNPLA8, PNRC1, POC1A, POC1B-GALNT4, POFUT1, POFUT2, POFUT3, POGK, POGLUT3, POLA2, POLD3,
POLDIP2, POLDIP3, POLE, POLE2, POLE3, POLH, POLK, POLQ, POLR1A, POLR1C, POLR1D, POLR1E, POLR1G, POLR2E, POLR2H, POLR2K, POLR2M, POLR3D, POLR3G, POM121, POM121C, POMGNT1, POMP, POMT1, POMT2,
PON2, POP7, POSTN, PPAN, PPARA, PPFIBP1, PPFIBP2, PPIA, PPIB, PPIF, PPIG, PPIL2, PPIL4, PPL, PPM1B, PPM1D, PPM1E, PPM1F, PPM1G, PPM1H, PPM1K, PPM1N, PPP1CA, PPP1CB, PPP1R10,
PPP1R12A, PPP1R12C, PPP1R13B, PPP1R13L, PPP1R14B, PPP1R15A, PPP1R15B, PPP1R16A, PPP1R2, PPP1R21, PPP1R37, PPP1R3E, PPP1R9A, PPP2CB, PPP2R1B, PPP2R2C, PPP2R5D, PPP3CA, PPP3CC, PPP4C, PPP4R1, PPP4R2, PPP4R3B, PPP6C, PPP6R2,
PPTC7, PRC1, PRCP, PRDM1, PRDM10, PRDM16, PRDM2, PRDX1, PRDX3, PRELID3B, PREPL, PREX1, PRIM1, PRKACA, PRKAR2A, PRKCD, PRKCH, PRKCI, PRKCSH, PRKCZ, PRKRA, PRKX, PRLHR, PRMT2, PRNP,
PROK2, PROM2, PRORP, PRPF19, PRPF3, PRPF40A, PRPF6, PRPS1, PRPS2, PRPSAP1, PRR12, PRRC1, PRRC2B, PRRC2C, PRRG1, PRRG4, PRSS22, PRSS23, PRSS8, PRUNE1, PSAP, PSAT1, PSEN1, PSIP1, PSMA1,
PSMA2, PSMA4, PSMA7, PSMB1, PSMB2, PSMB4, PSMB6, PSMB7, PSMC2, PSMC4, PSMC5, PSMD1, PSMD10, PSMD11, PSMD5, PSMD6, PSMD8, PSME2, PSMF1, PSMG2, PSPC1, PTBP1, PTBP2, PTCD1, PTCD2,
PTDSS1, PTEN, PTGES2, PTGES3, PTGFRN, PTGR3, PTHLH, PTK2, PTK2B, PTMA, PTOV1, PTPA, PTPMT1, PTPN18, PTPN22, PTPN3, PTPN4, PTPRB, PTPRF, PTPRG, PTPRJ, PTPRS, PTPRU, PTRH2, PTRHD1,
PTTG1, PTTG1IP, PTTG2, PUF60, PUM1, PURB, PUS3, PUS7L, PVR, PWP2, PXDN, PXMP2, PYCR3, PYGB, PYGL, PYGM, PYGO1, QNG1, QPCT, QPRT, QRICH1, QRICH2, QSOX1, QTRT2, R3HDM4,
RAB11A, RAB11B, RAB11FIP1, RAB11FIP2, RAB11FIP5, RAB12, RAB14, RAB1A, RAB1B, RAB22A, RAB23, RAB24, RAB29, RAB30, RAB35, RAB3B, RAB3D, RAB3GAP2, RAB4A, RAB8B, RABEP1, RABGAP1L, RABGEF1, RABL6, RAC2,
RAC3, RACGAP1, RACK1, RAD1, RAD18, RAD21, RAD23A, RAD50, RAD54B, RAD54L2, RAD9A, RADX, RAF1, RAI14, RALBP1, RALGPS1, RALY, RAMAC, RAMP1, RANBP1, RANBP10, RANBP17, RANBP2, RANBP6, RANBP9,
RANGRF, RAP1A, RAP1GAP, RAP1GAP2, RAP2A, RAP2B, RAP2C, RAPGEF2, RASA2, RASAL2, RASEF, RASGRF2, RASL11A, RASSF1, RASSF2, RASSF3, RASSF5, RASSF7, RAVER2, RBAK, RBBP7, RBBP9, RBCK1, RBFOX2, RBM10,
RBM12B, RBM17, RBM18, RBM22, RBM23, RBM25, RBM27, RBM3, RBM33, RBM4, RBM43, RBM47, RBM48, RBM8A, RBMS1, RBPJ, RBSN, RC3H1, RCAN1, RCAN3, RCBTB1, RCC2, RCHY1, RCL1, RCN1,
RCSD1, RDH11, RDH13, RECQL4, RECQL5, REEP1, REEP3, REEP5, REL, RELB, RELCH, RELT, REPIN1, REPS1, RER1, REST, RETREG2, RETREG3, RETSAT, REV3L, REXO1, RFC1, RFC2, RFC4, RFFL,
RFK, RFLNB, RFTN1, RFWD3, RFX1, RFX3, RFX5, RFX7, RFX8, RGL2, RGMA, RGMB, RGP1, RGS1, RGS2, RGS3, RHBDL3, RHEBL1, RHNO1, RHOF, RHOG, RHOU, RHPN2, RIC1, RIC3,
RIC8B, RICTOR, RILPL2, RIMBP2, RIMOC1, RIMS2, RIN2, RIOK2, RIOK3, RIPK1, RIPOR2, RIT1, RITA1, RLIG1, RLIM, RMDN1, RMI1, RMI2, RMND1, RMP64, RNASEH2A, RNASEH2B, RNASEK-C17orf49, RNASEL, RNASET2,
RNF11, RNF111, RNF114, RNF125, RNF13, RNF145, RNF152, RNF157, RNF166, RNF167, RNF168, RNF169, RNF170, RNF181, RNF182, RNF187, RNF19A, RNF20, RNF217, RNF220, RNF25, RNF31, RNF34, RNF4, RNF40,
RNF41, RNF44, RNF6, RNFT2, RNH1, RNMT, RNPC3, RNPEP, RNPS1, ROCK1, ROR1, RORA, ROS1, RPA1, RPA2, RPAP1, RPF1, RPF2, RPGR, RPIA, RPL10, RPL12, RPL13, RPL13A, RPL14,
RPL15, RPL18, RPL18A, RPL22, RPL23A, RPL24, RPL27A, RPL28, RPL29, RPL3, RPL30, RPL31, RPL32, RPL35, RPL36, RPL37, RPL37A, RPL4, RPL6, RPL8, RPL9, RPLP0, RPLP2, RPN1, RPN2,
RPP14, RPRD1A, RPRD1B, RPS13, RPS14, RPS15A, RPS18, RPS19, RPS20, RPS21, RPS24, RPS25, RPS27, RPS27L, RPS3, RPS4Y1, RPS5, RPS6, RPS6KA1, RPS6KA2, RPS6KA3, RPS6KA5, RPS6KB1, RPS6KC1, RPS8,
RPS9, RPSA, RPTOR, RPUSD3, RPUSD4, RRAGC, RRAGD, RRAS2, RREB1, RRM2, RRM2B, RRN3, RRP1, RRP12, RRP15, RRP1B, RRP8, RSL1D1, RSL24D1, RTEL1, RTL8C, RTN3, RTN4, RTN4R, RTN4RL1,
RTRAF, RTTN, RUBCN, RUFY3, RUMY3, RUNDC1, RUNX1, RUNX2, RUNX3, RUSC2, RUSF1, RWDD1, RWDD2B, RXRA, RXRB, RYK, RYR2, S100A11, S100A14, S100A6, S100A9, S1PR1, S1PR2, SAC3D1, SACK1D,
SACK1F, SACK1G, SACK1H, SACM1L, SACS, SAFB, SAFB2, SALL2, SAMD1, SAMD10, SAMD12, SAMD4A, SAMD5, SAMD8, SAMD9L, SAMHD1, SAMM50, SAMSN1, SAMTOR, SAPCD2, SAR1A, SAR1B, SARAF, SARS1, SART1,
SART3, SASH1, SAT1, SBF1, SBK1, SBNO2, SC5D, SCAF8, SCAMP1, SCAMP3, SCAP, SCARA3, SCARB1, SCFD2, SCML1, SCN4A, SCN8A, SCNN1A, SCO1, SCO2, SCP2, SCPEP1, SCRIB, SCRN1, SCYL1,
SCYL3, SDAD1, SDC1, SDC2, SDC3, SDCBP, SDE2, SDF4, SDHA, SDHB, SDHC, SDR42E1, SEC13, SEC14L2, SEC16A, SEC22A, SEC23B, SEC24C, SEC61A1, SEC63, SECISBP2L, SEL1L, SEL1L3, SELE, SELENOF,
SELENOI, SELENOK, SEMA3A, SEMA3D, SEMA3F, SEMA4B, SEMA4C, SEMA4F, SEMA6A, SEMA6B, SEMA7A, SENP1, SENP2, SENP5, SENP6, SEPHS2, SEPTIN1, SEPTIN10, SEPTIN11, SEPTIN2, SEPTIN5, SEPTIN6, SEPTIN7, SEPTIN9, SERBP1,
SERINC1, SERINC2, SERINC3, SERINC5, SERP1, SERPINB10, SERPINB5, SERPINB6, SERPINB7, SERPINB8, SERPINB9, SERPINH1, SERPINI1, SERTAD1, SERTAD2, SERTAD3, SESN1, SESN2, SETD1A, SETD1B, SETD5, SETD6, SETD7, SETDB1, SETMAR,
SF3A1, SF3B1, SF3B5, SF3B6, SFMBT2, SFN, SFPQ, SFRP2, SFT2D1, SFXN1, SGK1, SGK3, SGMS1, SGMS2, SGO2, SGPP1, SGSH, SGSM3, SGTA, SGTB, SH2B3, SH2D4A, SH3BGRL3, SH3BP2, SH3BP4,
SH3BP5L, SH3GLB1, SH3RF2, SH3RF3, SH3TC1, SHANK2, SHANK3, SHB, SHCBP1, SHFL, SHLD3, SIAH1, SIGIRR, SIGMAR1, SIK1, SIK2, SIK3, SIM2, SIMC1, SIN3A, SINHCAF, SIPA1L1, SIPA1L2, SIPA1L3, SIRAL2,
SIRPA, SIRT1, SIRT4, SIVA1, SIX4, SKI, SKIC3, SKIDA1, SLA, SLAMF1, SLBP, SLC11A2, SLC12A2, SLC15A4, SLC16A1, SLC16A10, SLC16A14, SLC16A3, SLC16A7, SLC16A9, SLC19A2, SLC1A3, SLC1A4, SLC1A5, SLC20A1,
SLC20A2, SLC22A17, SLC23A2, SLC25A1, SLC25A16, SLC25A18, SLC25A22, SLC25A23, SLC25A24, SLC25A25, SLC25A28, SLC25A29, SLC25A3, SLC25A32, SLC25A34, SLC25A36, SLC25A37, SLC25A38, SLC25A39, SLC25A40, SLC25A45, SLC25A5, SLC25A6, SLC27A1, SLC27A4,
SLC29A1, SLC29A2, SLC2A1, SLC2A13, SLC2A14, SLC2A3, SLC2A4RG, SLC30A4, SLC30A5, SLC35A2, SLC35A4, SLC35B1, SLC35B2, SLC35D1, SLC35E1, SLC35E2A, SLC35F5, SLC35F6, SLC35G1, SLC37A1, SLC37A4, SLC38A1, SLC38A10, SLC38A12, SLC38A7,
SLC38A9, SLC39A1, SLC39A10, SLC39A13, SLC39A14, SLC39A3, SLC39A4, SLC39A6, SLC39A7, SLC39A8, SLC39A9, SLC3A2, SLC41A2, SLC44A2, SLC44A4, SLC44A5, SLC45A1, SLC45A3, SLC45A4, SLC46A1, SLC48A1, SLC4A2, SLC4A4, SLC60A2, SLC66A1,
SLC67A2, SLC6A1, SLC6A5, SLC6A6, SLC6A9, SLC71A1, SLC71A2, SLC75A1, SLC7A1, SLC7A5, SLC7A6OS, SLC7A7, SLC9A1, SLCO3A1, SLCO4A1, SLF1, SLIRP, SLK, SLMAP, SLX4, SLX4IP, SMAD1, SMAD2, SMAD3, SMAD5,
SMAD7, SMAP1, SMAP2, SMARCA1, SMARCAD1, SMARCC2, SMARCE1, SMC1A, SMC2, SMC4, SMC6, SMCO1, SMCR8, SMDT1, SMG6, SMG8, SMIM10L1, SMIM12, SMIM13, SMIM15, SMIM3, SMIM7, SMNDC1, SMOX, SMPD4,
SMPDL3A, SMTN, SMUG1, SMURF1, SMURF2, SMYD5, SNAI1, SNAP23, SNAP29, SNAPC2, SNAPC3, SNHG32, SNIP1, SNN, SNPH, SNRK, SNRNP200, SNRPA, SNRPB, SNRPC, SNRPD1, SNRPD3, SNRPE, SNTB1, SNUPN,
SNW1, SNX10, SNX12, SNX16, SNX18, SNX21, SNX24, SNX25, SNX3, SNX33, SNX5, SNX7, SOCS1, SOCS2, SOCS4, SOCS5, SOCS6, SOCS7, SOD2, SON, SORBS2, SORBS3, SORL1, SORT1, SOWAHC,
SOX5, SOX6, SOX9, SP100, SP140L, SPAG1, SPARC, SPART, SPAST, SPATA13, SPATA20, SPATA33, SPATA6, SPATA7, SPATS2, SPC24, SPCS1, SPCS3, SPDL1, SPECC1, SPECC1L, SPEG, SPESP1, SPG11, SPG21,
SPHK1, SPIB, SPICE1, SPIN3, SPIN4, SPINT1, SPINT2, SPIRE2, SPMIP7, SPPL2A, SPPL3, SPR, SPRED1, SPRING1, SPRY1, SPRY2, SPRY4, SPRYD3, SPRYD4, SPSB1, SPTAN1, SPTLC1, SPTLC2, SPTLC3, SPTY2D1,
SQLE, SQSTM1, SRA1, SRBD1, SREBF1, SREBF2, SREK1, SREK1IP1, SRGAP2C, SRGAP3, SRI, SRP14, SRP68, SRP72, SRPRA, SRPRB, SRRM1, SRRT, SRSF1, SRSF2, SRSF5, SRSF6, SRSF7, SRSF9, SS18L1,
SS18L2, SSB, SSBP1, SSH2, SSNA1, SSPOP, SSR1, SSR2, SSR3, SSRP1, SSTR1, SSTR2, SSU72, SSX3, ST3GAL1, ST3GAL2, ST8SIA1, ST8SIA5, STAG2, STAM, STAM2, STARD3, STARD4, STARD7, STAT1,
STAT2, STAT5A, STAT6, STAU1, STAU2, STC2, STEAP1, STEAP2, STEAP3, STEAP4, STIM1, STIM2, STIMATE, STK11, STK17A, STK24, STK25, STK26, STK3, STK32C, STK36, STK38, STK38L, STK39, STK4,
STMN1, STMP1, STN1, STOML1, STOML2, STRA6, STRAP, STRIP1, STRN, STRN4, STS, STT3A, STT3B, STX10, STX11, STX16, STX1A, STX8, STXBP1, STXBP2, STXBP4, STXBP5, STYX, SUB1, SUCLA2,
SUCO, SUDS3, SUGT1, SUMF2, SUMO1, SUN1, SUN2, SUPT20H, SUPT6H, SUPT7L, SUPV3L1, SURF4, SUSD6, SUV39H2, SV2A, SV2C, SWAP70, SWSAP1, SYAP1, SYBU, SYDE2, SYNDIG1L, SYNE1, SYNE3, SYNGR2,
SYNJ2, SYNM, SYNPO, SYPL1, SYS1, SYT1, SYT11, SYT17, SYT4, SYT7, SYTL4, SYVN1, SZRD1, SZT2, TAB3, TACC1, TACC3, TACO1, TACR3, TADA1, TAF11, TAF1D, TAF2, TAF5L, TAF6,
TAF7, TAF8, TAF9, TALDO1, TANC2, TAOK2, TAOK3, TAP1, TAP2, TARS1, TARS2, TAS2R20, TASOR, TASOR2, TATDN2, TAX1BP1, TAX1BP3, TBC1D1, TBC1D12, TBC1D16, TBC1D20, TBC1D22A, TBC1D22B, TBC1D24, TBC1D4,
TBC1D5, TBC1D8, TBCA, TBCCD1, TBCEL, TBKBP1, TBL1X, TBL1XR1, TBL3, TBPL1, TBX1, TBX15, TBX2, TBX6, TBXA2R, TCAIM, TCEA2, TCEANC2, TCERG1, TCF19, TCF20, TCF3, TCF4, TCF7L1, TCFL5,
TCOF1, TCP1, TCP11L2, TCTN1, TDP2, TDRD7, TEAD3, TECPR2, TECR, TEDC2, TEF, TENT4A, TENT4B, TENT5A, TENT5B, TENT5C, TEP1, TEPSIN, TERF2, TERF2IP, TES, TESC, TESK1, TESMIN, TET1,
TET2, TEX15, TFAM, TFAP2C, TFG, TFIP11, TFRC, TGDS, TGFB2, TGFBR1, TGFBR3, TGFBR3L, TGIF1, TGM2, TGOLN2, THAP4, THAP5, THEMIS2, THOC2, THOC5, THRAP3, THUMPD1, TIAL1, TIAM1, TICAM1,
TIFA, TIGAR, TIGD6, TIMCC, TIMM23, TIMM29, TIMM50, TIMM8B, TIMM9, TIMP2, TINAGL1, TIPE1, TIPIN, TIRAP, TJAP1, TJP2, TJP3, TKFC, TLCD3A, TLE1, TLE3, TLE4, TLE5, TLK1, TLL2,
TLR10, TLX3, TM2D3, TM7SF3, TM9SF4, TMA16, TMBIM1, TMBIM6, TMC5, TMCC1, TMCC3, TMCO1, TMCO6, TMED3, TMED4, TMED8, TMED9, TMEM100, TMEM101, TMEM106B, TMEM109, TMEM11, TMEM115, TMEM123, TMEM127,
TMEM129, TMEM131L, TMEM132A, TMEM135, TMEM138, TMEM145, TMEM147, TMEM154, TMEM161A, TMEM164, TMEM167A, TMEM167B, TMEM168, TMEM170A, TMEM170B, TMEM177, TMEM178B, TMEM18, TMEM181, TMEM183A, TMEM184A, TMEM185B, TMEM192, TMEM198, TMEM200B,
TMEM209, TMEM214, TMEM222, TMEM238, TMEM242, TMEM254, TMEM258, TMEM259, TMEM260, TMEM35B, TMEM39A, TMEM39B, TMEM41A, TMEM41B, TMEM43, TMEM44, TMEM50A, TMEM52B, TMEM54, TMEM59, TMEM60, TMEM63B, TMEM64, TMEM68, TMEM94,
TMEM9B, TMF1, TMOD3, TMPO, TMPPE, TMPRSS7, TMSB10, TMSB4X, TMT1A, TMTC1, TMX1, TMX2, TMX3, TMX4, TNF, TNFAIP1, TNFAIP3, TNFAIP8, TNFRSF10A, TNFRSF10B, TNFRSF10D, TNFRSF12A, TNFRSF18, TNFSF10, TNFSF14,
TNFSF9, TNIP2, TNKS2, TNNT1, TNNT3, TNPO2, TNRC18, TNS4, TOB2, TOGARAM1, TOM1L2, TOMM20, TOMM22, TOMM34, TOMM40L, TOMM5, TOMM6, TOMM7, TOMM70, TONSL, TOP2B, TOP3A, TOPBP1, TOR1A, TOR1AIP2,
TOR1B, TOR3A, TOX, TOX4, TP53, TP53BP2, TP53I11, TP53I3, TP53INP1, TP73, TPBG, TPCN1, TPD52, TPD52L2, TPGS2, TPI1, TPM1, TPM2, TPM4, TPP1, TPP2, TPPP, TPRA1, TPST1, TPT1,
TPX2, TRA2B, TRABD, TRAF1, TRAF3, TRAF3IP2, TRAF7, TRAK1, TRAP1, TRAPPC1, TRAPPC10, TRAPPC13, TRAPPC2, TRAPPC4, TRAPPC6B, TRAPPC8, TRERF1, TRIB1, TRIB3, TRIM11, TRIM14, TRIM2, TRIM21, TRIM22, TRIM23,
TRIM25, TRIM26, TRIM32, TRIM35, TRIM37, TRIM38, TRIM39, TRIM4, TRIM41, TRIM44, TRIM56, TRIM58, TRIM59, TRIM6, TRIM66, TRIM71, TRIM72, TRIM8, TRIML2, TRIOBP, TRIP10, TRIP11, TRIP12, TRIP13, TRIP4,
TRIQK, TRMO, TRMT10C, TRMT112, TRMT44, TRNP1, TRNT1, TRPC3, TRPC4AP, TRPC5OS, TRPV4, TRRAP, TRUB1, TSC22D1, TSFM, TSG101, TSHZ2, TSKU, TSLIG3A, TSLIG3B, TSLIG3C, TSPAN14, TSPAN15, TSPAN17, TSPAN3,
TSPAN4, TSPAN5, TSPEAR, TSPYL1, TSPYL2, TSPYL4, TSPYL5, TSR1, TSR2, TSTD1, TTBK1, TTC14, TTC21A, TTC21B, TTC28, TTC3, TTC31, TTC7B, TTC9C, TTF2, TTK, TTL, TTLL12, TTLL5, TTLL7,
TTYH2, TTYH3, TUBA4B, TUBB, TUBD1, TUBG2, TUBGCP2, TUBGCP3, TUFT1, TULP3, TUT1, TWIST1, TWNK, TWSG1, TXLNA, TXLNG, TXNDC11, TXNDC12, TXNL4A, TXNL4B, TYK2, TYMS, TYRO3, TYW2, U2AF2,
U2SURP, UAP1, UBA5, UBA52, UBA6, UBAP1, UBAP2, UBASH3B, UBC, UBE2D1, UBE2D2, UBE2D4, UBE2J1, UBE2J2, UBE2L3, UBE2L6, UBE2O, UBE2Q1, UBE2S, UBE2T, UBE2W, UBE2Z, UBE3B, UBE4A, UBFD1,
UBL3, UBL5, UBQLN1, UBQLN2, UBQLN4, UBR1, UBR3, UBR4, UBTF, UBXN1, UBXN2A, UBXN2B, UBXN7, UBXN8, UCHL1, UCHL5, UCK1, UFD1, UFL1, UGDH, UGGT1, UGP2, UGT8, UHMK1, ULK1,
ULK2, UMAD1, UNC119B, UNC13A, UNC13C, UNC13D, UNG, UPF2, UQCC6, UQCR10, UQCRB, UQCRC2, URGCP-MRPS24, URI1, UROD, UROS, USF1, USF3, USH1G, USP1, USP11, USP12, USP14, USP19, USP22,
USP25, USP30, USP31, USP32, USP36, USP37, USP38, USP39, USP44, USP45, USP46, USP48, USP5, USP54, USP7, UTP11, UTP15, UTP20, UTP3, UTP4, UTP6, UTY, UVSSA, UXT, VAMP4,
VAMP8, VANGL1, VAPA, VARS1, VARS2, VASH1, VASP, VAT1L, VBP1, VCF1, VCL, VDAC1, VDAC2, VDAC3, VDR, VEGFA, VGF, VGLL3, VGLL4, VIRMA, VIT, VMA12, VMA21, VMA22, VMP1,
VPS11, VPS13D, VPS16, VPS18, VPS25, VPS29, VPS33B, VPS35, VPS37B, VPS39, VPS45, VPS4A, VPS4B, VPS50, VPS51, VPS52, VPS53, VRK2, VRK3, VSIG10, VSIG10L, VSTM2L, VTI1A, VTI1B, VWA3B,
WAPL, WBP1L, WBP2, WBP2NL, WDFY1, WDFY3, WDR1, WDR26, WDR3, WDR36, WDR41, WDR43, WDR45, WDR46, WDR5, WDR55, WDR59, WDR5B, WDR6, WDR7, WDR74, WDR76, WDR77, WDR81, WDR83,
WDR83OS, WDR86, WDR90, WDR91, WDTC1, WEE1, WHRN, WIPF1, WIPF2, WIZ, WNK4, WNT2B, WRAP73, WRNIP1, WSB2, WTAP, WTIP, WWC1, WWC2, WWC3, WWP2, XAB2, XIAP, XKR8, XPNPEP3,
XPO1, XPO5, XPO7, XPOT, XRCC5, XRCC6, XRN2, XTBD1, XYLT2, YAF2, YAP1, YARS1, YARS2, YBX3, YEATS4, YES1, YIPF3, YIPF4, YIPF6, YLPM1, YME1L1, YPEL2, YRDC, YTHDC2, YWHAB,
YY1, YY1AP1, ZBED1, ZBED11, ZBED6, ZBP1, ZBTB1, ZBTB11, ZBTB18, ZBTB21, ZBTB33, ZBTB34, ZBTB35, ZBTB37, ZBTB38, ZBTB39, ZBTB41, ZBTB5, ZBTB7B, ZC2HC1C, ZC3H10, ZC3H13, ZC3H4, ZC3H6, ZC3H7A,
ZC3H7B, ZC3HAV1, ZC3HAV1L, ZC3HC1, ZC4H2, ZCCHC10, ZCCHC7, ZDBF2, ZDHHC21, ZDHHC23, ZDHHC3, ZDHHC5, ZDHHC7, ZDHHC8, ZDHHC9, ZEB1, ZER1, ZFAND1, ZFAND2B, ZFP1, ZFP36L1, ZFP36L2, ZFP64, ZFP90, ZFR,
ZFTA, ZFX, ZFYVE19, ZFYVE21, ZFYVE26, ZFYVE9, ZGRF1, ZHX1, ZHX3, ZIC2, ZIK1, ZKSCAN1, ZKSCAN5, ZKSCAN8, ZMIZ2, ZMPSTE24, ZMYM1, ZMYM5, ZNF10, ZNF101, ZNF106, ZNF107, ZNF12, ZNF124, ZNF134,
ZNF138, ZNF143, ZNF146, ZNF148, ZNF184, ZNF19, ZNF195, ZNF2, ZNF202, ZNF207, ZNF214, ZNF217, ZNF219, ZNF223, ZNF226, ZNF229, ZNF23, ZNF230, ZNF232, ZNF235, ZNF251, ZNF253, ZNF254, ZNF266, ZNF268,
ZNF282, ZNF292, ZNF3, ZNF316, ZNF317, ZNF318, ZNF32, ZNF320, ZNF324, ZNF326, ZNF33A, ZNF341, ZNF346, ZNF362, ZNF367, ZNF383, ZNF384, ZNF385A, ZNF397, ZNF398, ZNF407, ZNF426, ZNF43, ZNF430, ZNF431,
ZNF440, ZNF444, ZNF445, ZNF449, ZNF451, ZNF460, ZNF468, ZNF469, ZNF470, ZNF480, ZNF484, ZNF496, ZNF503, ZNF506, ZNF507, ZNF511, ZNF512B, ZNF513, ZNF516, ZNF518A, ZNF518B, ZNF519, ZNF525, ZNF526, ZNF529,
ZNF544, ZNF548, ZNF551, ZNF559-ZNF177, ZNF561, ZNF57, ZNF570, ZNF574, ZNF577, ZNF579, ZNF580, ZNF581, ZNF586, ZNF587, ZNF589, ZNF592, ZNF593, ZNF597, ZNF598, ZNF605, ZNF614, ZNF616, ZNF618, ZNF622, ZNF623,
ZNF627, ZNF629, ZNF638, ZNF639, ZNF641, ZNF646, ZNF652, ZNF653, ZNF654, ZNF655, ZNF664, ZNF668, ZNF669, ZNF670, ZNF672, ZNF675, ZNF678, ZNF680, ZNF681, ZNF682, ZNF684, ZNF687, ZNF691, ZNF70, ZNF700,
ZNF701, ZNF704, ZNF706, ZNF708, ZNF710, ZNF711, ZNF714, ZNF717, ZNF718, ZNF722, ZNF724, ZNF726, ZNF736, ZNF740, ZNF746, ZNF747, ZNF75A, ZNF766, ZNF771, ZNF772, ZNF776, ZNF780A, ZNF783, ZNF785, ZNF787,
ZNF791, ZNF793, ZNF8, ZNF800, ZNF808, ZNF81, ZNF816, ZNF827, ZNF83, ZNF830, ZNF844, ZNF85, ZNF850, ZNF862, ZNF880, ZNF90, ZNF91, ZNF92, ZNFX1, ZNHIT2, ZNHIT6, ZRANB1, ZRANB2, ZSCAN2, ZSCAN20,
ZSCAN22, ZSCAN25, ZSCAN29, ZSCAN9, ZUP1, ZWINT, ZXDB, ZXDC, ZYX

Targets supported by PAR-CLIP, Western Blot (1):
- E2F1 (E2F transcription factor 1)

Targets supported by PAR-CLIP, Western Blot, qPCR (2):
- CCND1 (cyclin D1)
- CDK4 (cyclin dependent kinase 4)

Targets supported by PAR-CLIP, qCLASH (86):
- MT-ND5 (mitochondrially encoded NADH dehydrogenase 5)
- CCDC88A (coiled-coil and HOOK domain protein 88A)
- GMDS (GDP-mannose 4,6-dehydratase)
- RPL19 (ribosomal protein L19)
- ATXN7L3B (ataxin 7 like 3B)
- WDR11 (WD repeat domain 11)
- KPNA4 (karyopherin subunit alpha 4)
- TGFBR2 (transforming growth factor beta receptor 2)
- ALG3 (ALG3 alpha-1,3- mannosyltransferase)
- AGO4 (argonaute RISC component 4)
- SMARCC1 (SWI/SNF related BAF chromatin remodeling complex subunit C1)
- XBP1 (X-box binding protein 1)
- MDM2 (MDM2 proto-oncogene)
- GNPTAB (N-acetylglucosamine-1-phosphate transferase subunits alpha and beta)
- PABPC1 (poly(A) binding protein cytoplasmic 1)
- ASB13 (ankyrin repeat and SOCS box containing 13)
- SFSWAP (splicing factor SWAP)
- MT-ATP6 (mitochondrially encoded ATP synthase 6)
- SMCHD1 (structural maintenance of chromosomes flexible hinge domain containing 1)
- ITGB3 (integrin subunit beta 3)
- GLO1 (glyoxalase I)
- SCD (stearoyl-CoA desaturase)
- MT-ND4 (mitochondrially encoded NADH dehydrogenase 4)
- MT-CO1 (mitochondrially encoded cytochrome c oxidase I)
- QARS1 (glutaminyl-tRNA synthetase 1)
- ATPAF1 (ATP synthase mitochondrial F1 complex assembly factor 1)
- TRAM1 (translocation associated membrane protein 1)
- TUBB4B (tubulin beta 4B class IVb)
- MYO1E (myosin IE)
- SSH1 (slingshot protein phosphatase 1)
- MSX1 (msh homeobox 1)
- CCNT1 (cyclin T1)
- PKDCC (protein kinase domain containing, cytoplasmic)
- SUMO2 (small ubiquitin like modifier 2)
- MT-CO3 (mitochondrially encoded cytochrome c oxidase III)
- EGR1 (early growth response 1)
- USP47 (ubiquitin specific peptidase 47)
- DGCR2 (DiGeorge syndrome critical region gene 2)
- C2orf68 (chromosome 2 open reading frame 68)
- GNE (glucosamine (UDP-N-acetyl)-2-epimerase/N-acetylmannosamine kinase)
- NHLRC2 (NHL repeat containing 2)
- NOL4L (nucleolar protein 4 like)
- RBBP4 (RB binding protein 4, chromatin remodeling factor)
- PTPN9 (protein tyrosine phosphatase non-receptor type 9)
- FN3KRP (fructosamine 3 kinase related protein)
- PPT1 (palmitoyl-protein thioesterase 1)
- ERO1A (endoplasmic reticulum oxidoreductase 1 alpha)
- SLC38A2 (solute carrier family 38 member 2)
- SHKBP1 (SH3KBP1 binding protein 1)
- MT-ND2 (mitochondrially encoded NADH dehydrogenase 2)
- CLTC (clathrin heavy chain)
- SF3B3 (splicing factor 3b subunit 3)
- MAP4K3 (mitogen-activated protein kinase kinase kinase kinase 3)
- RCOR3 (REST corepressor 3)
- TRPM7 (transient receptor potential cation channel subfamily M member 7)
- EIF4A2 (eukaryotic translation initiation factor 4A2)
- PHKG2 (phosphorylase kinase catalytic subunit gamma 2)
- ZMYM6 (zinc finger MYM-type containing 6)
- RTCB (RNA 2',3'-cyclic phosphate and 5'-OH ligase)
- SFT2D2 (SFT2 domain containing 2)
- UBN2 (ubinuclein 2)
- ARID1B (AT-rich interaction domain 1B)
- KHSRP (KH-type splicing regulatory protein)
- KIF23 (kinesin family member 23)
- RARS1 (arginyl-tRNA synthetase 1)
- CLCN5 (Cl-/H+ antiporter 5)
- EIF4EBP1 (eukaryotic translation initiation factor 4E binding protein 1)
- ABL1 (ABL proto-oncogene 1, non-receptor tyrosine kinase)
- NELFCD (negative elongation factor complex member C/D)
- EEF2 (eukaryotic translation elongation factor 2)
- MT-ND4L (mitochondrially encoded NADH 4L dehydrogenase)
- TXNIP (thioredoxin interacting protein)
- FN1 (fibronectin 1)
- FAF1 (Fas associated factor 1)
- EIF4G1 (eukaryotic translation initiation factor 4 gamma 1)
- HMGB2 (high mobility group box 2)
- CDH1 (cadherin 1)
- PPP2R5C (protein phosphatase 2 regulatory subunit B'gamma)
- LRRK1 (leucine rich repeat kinase 1)
- TMEM33 (transmembrane protein 33)
- CHD1 (chromodomain helicase DNA binding protein 1)
- LSM4 (LSM4 homolog, U6 small nuclear RNA and mRNA degradation associated)
- IGFBP3 (insulin like growth factor binding protein 3)
- BCL2L12 (BCL2 like 12)
- PTPN11 (protein tyrosine phosphatase non-receptor type 11)
- SMS (spermine synthase)

Targets supported by qCLASH (27):
LTBP1, DENND11, RPS7, HSD11B2, LYZ, DAZ2, PTCH2, ADAMTS12, CYB5R1, ATP5F1E, H2BC8, ENSG00000268400, SLC25A13, COIL, JPH1, RPS6KB2, BICC1, IER3, ABCB10, FMC1-LUC7L2, HIC1, CCDC9B, ERMP1, ASIC1, MPL,
MT-ATP8, PLCG2
